Relations of Homo sapiens PPP4R3A in MSigDB transcription factor motif sets, through Pathway Commons

PPP4R3A has its expression controlled by CREB1; ESR1; ESRRA; NR1H3; RORA; SF1; ZEB1.